Organism: Schizosaccharomyces pombe
Source: PomBase single-locus phenotype annotations

Genes whose perturbation gives this phenotype (1):
- pps1 (CDP-diacylglycerol-serine O-phosphatidyltransferase Pps1): pps1delta (deletion, Chromatography) PMID:17905925

Further genes annotated to more specific terms (9):
bch1, cfr1, inp53, its3, ncs1, pik1, pik3, ptn1, stt4

Phenotype: increased cellular phosphoinositide level
A cell phenotype observed in the vegetative growth phase of the life cycle in which the amount of a phosphoinositide measured in a cell is higher than normal. A phosphoinositide is any phosphatidylinositol that is phosphorylated at one or more of the hydroxy groups of inositol.
Identifier: FYPO:0001286
Synonyms: increased cellular phosphoinositide level during vegetative growth
Parent terms: is a altered cellular phosphoinositide level; is a increased level of substance in cell during vegetative growth
Child terms with annotated genes: increased cellular phosphatidylinositol-4-phosphate level (3); increased phosphatidylinositol-3,4,5-trisphosphate level in plasma membrane (1); increased phosphatidylinositol-4,5-bisphosphate level in plasma membrane (3); increased cellular phosphatidylinositol-4,5-bisphosphate level (1); increased phosphatidylinositol-4-phosphate level in the Golgi (3)
